autosomal recessive congenital ichthyosis 2
Homo sapiens, Alliance of Genome Resources disease annotations

An autosomal recessive congenital ichthyosis characterized by fine scales on the scalp, face, trunk and limbs, marked palmoplantar hyperlinearity, hyperkeratosis, acanthosis, mild hypergranulosis and thickened stratum corneum that has material basis in homozygous or compound heterozygous mutation in the ALOX12B gene on chromosome 17p13.

Identifier: DOID:0060710
Synonyms: ALOX12B-RELATED CONDITION; ARCI2; COLLODION BABY, SELF-HEALING; ichthyosiform erythroderma, BROCQ congenital, nonbullous form; NCIE1; Nonbullous congenital ichthyosiform erythroderma 1
Parent terms: is a autosomal recessive congenital ichthyosis
Evidence codes: IAGP association of genotype and phenotype

Associated genes (1):
- ALOX12B (arachidonate 12-lipoxygenase, 12R type): implicated, IAGP
